mitochondrial ATP synthesis coupled electron transport
Homo sapiens, miEAA, miRPathDB GO Biological process mature

microRNAs (5):
hsa-let-7c-5p, hsa-let-7e-5p, hsa-miR-100-5p, hsa-miR-652-3p, hsa-miR-99a-5p
